# NONHSAG055442

Organism: Homo sapiens
Source: miEAA, NPInter mature

microRNAs (7):
- hsa-miR-3529-5p
- hsa-miR-135b-5p
- hsa-miR-299-3p
- hsa-miR-134-5p
- hsa-miR-323a-3p
- hsa-miR-7-2-3p
- hsa-miR-485-3p
